Organism: Homo sapiens
Source: Harmonizome dataset Reactome Pathways 2014
Set type: pathway

Genes (33):
GGT3P, GSTM3, GGT5, GSTM5, GSTA5, GCLC, MGST2, GSTT2B, MGST1, GSTA1, GSTO2, MGST3, GSTO1, GGT1, HPGDS, CNDP2, GSTA2, GSTM2, GGT7, GSTM1, GGT6, GSTA4, GGT2P, GSTP1, GGCT,
OPLAH, GCLM, GSTM4, GSTA3, GSTT1, GSS, GSTT2, GSTZ1

Gene set: Glutathione conjugation
Link: http://www.reactome.org/PathwayBrowser/#/R-HSA-156590
